Organism: Mus musculus
Source: miEAA, GO Annotations indirect mature

microRNAs (26):
- mmu-miR-1187
- mmu-miR-1198-5p
- mmu-miR-128-3p
- mmu-miR-148a-3p
- mmu-miR-148b-3p
- mmu-miR-149-5p
- mmu-miR-152-3p
- mmu-miR-297a-5p
- mmu-miR-297b-5p
- mmu-miR-297c-5p
- mmu-miR-3470b
- mmu-miR-466a-5p
- mmu-miR-466d-5p
- mmu-miR-466e-5p
- mmu-miR-466f-3p
- mmu-miR-466i-5p
- mmu-miR-466k
- mmu-miR-466l-5p
- mmu-miR-466p-5p
- mmu-miR-466q
- mmu-miR-467f
- mmu-miR-511-3p
- mmu-miR-669c-3p
- mmu-miR-6715-3p
- mmu-miR-6997-3p
- mmu-miR-881-3p

microRNA set: Rad51C-XRCC3 complex (GO:0033065)
